microRNA set: ARPC3
Species: Homo sapiens
Database: miEAA, miRTarBase mature

microRNAs (39):
- hsa-miR-1233-5p
- hsa-miR-1249-5p
- hsa-miR-1273h-5p
- hsa-miR-149-3p
- hsa-miR-155-5p
- hsa-miR-1914-3p
- hsa-miR-200b-3p
- hsa-miR-200c-3p
- hsa-miR-25-3p
- hsa-miR-30b-3p
- hsa-miR-3126-5p
- hsa-miR-3192-5p
- hsa-miR-3689a-3p
- hsa-miR-3689b-3p
- hsa-miR-3689c
- hsa-miR-374c-5p
- hsa-miR-429
- hsa-miR-4534
- hsa-miR-4651
- hsa-miR-4728-5p
- hsa-miR-4779
- hsa-miR-5194
- hsa-miR-608
- hsa-miR-655-3p
- hsa-miR-6738-5p
- hsa-miR-6756-5p
- hsa-miR-6766-5p
- hsa-miR-6778-5p
- hsa-miR-6779-5p
- hsa-miR-6780a-5p
- hsa-miR-6782-5p
- hsa-miR-6785-5p
- hsa-miR-6797-5p
- hsa-miR-6799-5p
- hsa-miR-6875-5p
- hsa-miR-6883-5p
- hsa-miR-7106-5p
- hsa-miR-765
- hsa-miR-8084
